# omega-hydroxyceramide biosynthetic process

Organism: Mus musculus
Source: Gene Ontology annotations
Aspect: biological process
Evidence codes: IBA biological aspect of ancestor; IEA electronic annotation; IMP mutant phenotype; ISO sequence orthology; ISS sequence or structural similarity

The chemical reactions and pathways resulting in the formation of omega-hydroxyceramide/acylceramide.

Genes annotated directly (1):
- Pnpla1 (patatin-like phospholipase domain containing 1): involved in, IMP PMID:28248300; ISS; IBA; IEA; 1 more

Identifier: GO:0106342
Parent terms: is a ceramide biosynthetic process
